# Indacaterol

Organism: Homo sapiens
Source: DSigDB
Evidence: ChEMBL activity

Targets (1):
- ADRB1 (adrenoceptor beta 1)
